developmental and epileptic encephalopathy 88
Xenopus laevis, Alliance of Genome Resources disease annotations

A developmental and epileptic encephalopathy that has material basis in homozygous or compound heterozygous mutation in the MDH1 gene on chromosome 2p15.

Identifier: DOID:0112222
Synonyms: DEE88; early infantile epileptic encephalopathy 88; EIEE88
Parent terms: is a early infantile epileptic encephalopathy; is a autosomal recessive disease; is a developmental and epileptic encephalopathy
Evidence codes: IEA electronic annotation

Associated genes (2):
- mdh1.L (malate dehydrogenase 1 L homeolog): implicated via orthology, IEA based on MDH1 (Hsa)
- mdh1.S (malate dehydrogenase 1 S homeolog): implicated via orthology, IEA based on MDH1 (Hsa)
